Organism: Homo sapiens
Source: ChEA3 tissue library, fibroblast
Content: genes co-expressed with the factor in samples of this tissue

Co-expressed genes (300):
ATXN7L3, SBNO2, MRC2, CNOT12, PTK7, ADGRA2, ABL1, KIRREL1, RAB11FIP3, PKD1P6, OSBPL5, TMEM250, MEGF8, TNRC18, AP2A2, PLXNA1, PLXND1, RBM15B, ATP8B2, MAPKAPK2, WDTC1, ARHGEF40, DENND5A, CDC42BPB, ZSWIM8,
DAB2IP, RP11-958N24.1, PKD1, SRC, ARHGEF11, MAN2B1, AEBP1, LAMB2, AP2A1, WDR81, HDAC5, H6PD, PLEKHM2, CLIP2, PKD1P1, COL16A1, ZBTB47, MLLT6, PDGFRB, THRA, EXOC7, TRAF7, LRP3, FBLN2, ARHGEF10L,
CTDSP1, PIK3R2, EVC, CTDSP2, PPP1R9B, STAT5A, EMILIN1, RXRA, ZC3H7B, INTS1, CSNK1G2, UBXN6, RAPGEF1, BCL9L, CIC, TLE5, TNS3, BTBD2, ADAMTS2, LRP1, REPIN1, SLC38A10, ARAP1, MLLT1, HDAC7,
ZBTB7B, ADCY3, LIMK1, MPRIP, TESK1, RARA, FKBP8, COL6A2, CTIF, PTPA, ZNF358, LZTS2, NUCB1, TFE3, PPP6R2, LLGL1, JDP2, SH3PXD2B, KHNYN, FKBP10, SKI, SYDE1, TBC1D16, STK11, AKT1,
CD99L2, BAHCC1, GNA11, OPLAH, ARHGEF25, ZNF777, MMP14, USF2, CHPF2, COL1A2, CEP170B, SELENON, NIBAN2, PTPRU, FAM20C, ABR, MGRN1, LAMP1, NDST1, NSMF, PEX5, BCAR1, STAT5B, SBF1, KANK2,
DCHS1, ULK1, UPF1, UNC5B, NUMA1, WDR82, ERF, KDM4B, FSCN1, PIP5K1C, PKN1, ZNF512B, APP, ADD1, TBC1D9B, CUEDC1, ST6GALNAC6, RP11-1212A22.1, NFE2L1, FURIN, DAAM2, PLXNB2, SCYL1, MXRA8, TMEM259,
THBS2, GAK, BOC, RASA3, PIEZO1, TTYH3, CHD3, SLC4A2, RABL6, USP19, RAB11FIP5, GAS1, MAP7D1, DLST, NELFB, TBKBP1, GJD3, COL5A1, STRN4, HSPG2, SLC66A2, FOXO4, DAPK3, TBC1D10B, PDZRN3,
COL3A1, ZBTB22, TMEM240, FGFR1, ARHGEF2, MYO9B, MYO1C, LOXL1, DGKZ, SCAP, SLC35E2B, ARHGAP23, CNTNAP1, TRIM8, IQSEC1, CUL7, MMP2, ANXA6, WIZ, DGCR2, CTDP1, MIB2, FLNA, COL1A1, KLF13,
CACNA1C, SLC12A4, VASN, USP20, CLSTN1, VPS51, PGAP6, NCK2, BLTP2, RAI1, TNS2, CCAR2, TMEM127, STAT3, EVI5L, SERPINH1, HIRA, PPP1R12C, ELK1, KDM2A, ABCA2, SUPT5H, SMG5, CAPN15, GRAMD4,
ATG2A, MINK1, PNPLA6, MGAT4B, PLEKHO2, LRP10, GPSM1, EML3, TCIRG1, GRK2, CLCN7, CENPB, DMPK, GNB2, APH1A, PCNX3, FBXW5, ZNF710, INPPL1, UBTF, GRINA, SEC16A, ANAPC2, ZNF865, ZSWIM4,
CACTIN, NCOR2, SUN2, CD81, HIC1, PHC2, OBSL1, NPLOC4, CICP14, PHRF1, LZTR1, NACC1, LONP1, ABHD17A, SH3GL1, PPP6R1, TEKTIP1, SNX33, CTSZ, FOXK2, REXO1, FAM168B, EEF2, TNK2, ST3GAL4,
SCARF2, SORBS3, NADK, PACS1, LDB1, ZNF646, TMEM129, CARM1, PRX, CEBPD, GPR107, CYTH3, MGAT1, ATP2A2, DVL3, FBXL19, SCAF1, FLII, KMT2B, ZBTB4, MED25, AMPD2, BRD1, CHST3, AHRR

Transcription factor: ZBED1 (zinc finger BED-type containing 1)
